Organism: Homo sapiens
Source: PanglaoDB
Organ: Immune system
Germ layer: Mesoderm

Canonical markers (48):
GATA2, PPARG, CXCR4, NFATC1, TLR9, TSPAN9, TREML1, FLI1, EPOR, MPL, IL6, PDE6B, CIB1, S100A9, F13A1, PROX1, SYP, PLK3, PLEK, SPON2, SLAMF1, GP1BA, ITGA2B, MAFG, MATK,
S100A8, VWF, PECAM1, CXCR2, IL21R, KIF5B, LRP1, TGFB1, ITGB3, GATA1, PF4, ALOX12, RGS18, VEGFA, IL2RA, SELP, CXCR1, MRTFB, GP5, ACHE, GP9, LAT, CD9

Cell type: Megakaryocytes
